negative regulation of cold-induced thermogenesis
Mus musculus, Gene Ontology annotations

Any process that stops, prevents, or reduces the rate of cold-induced thermogenesis.

Identifier: GO:0120163
Parent terms: is a negative regulation of multicellular organismal process; is a regulation of cold-induced thermogenesis
Regulates: negatively regulates cold-induced thermogenesis
Aspect: biological process
Evidence codes: IEA electronic annotation; IGI genetic interaction; IMP mutant phenotype; ISO sequence orthology; ISS sequence or structural similarity

Genes annotated directly (48):
- Abhd6 (abhydrolase domain containing 6): involved in, IMP PMID:26997277
- Acot11 (acyl-CoA thioesterase 11): involved in, IMP PMID:27110486
- Acot13 (acyl-CoA thioesterase 13): involved in, IMP PMID:24072708
- Actn3 (actinin alpha 3): involved in, IMP PMID:25590636
- Acvr2b (activin receptor IIB): involved in, IMP PMID:22586266
- Adam17 (a disintegrin and metallopeptidase domain 17): involved in, IMP PMID:18687778
- Adamts5 (ADAM metallopeptidase with thrombospondin type 1 motif 5): involved in, IMP PMID:28702327
- Adipoq (adiponectin, C1Q and collagen domain containing): involved in, IMP PMID:24531262; IMP PMID:26166748
- Aldh1a1 (aldehyde dehydrogenase family 1, subfamily A1): involved in, IMP PMID:22561685
- Arrdc3 (arrestin domain containing 3): involved in, IMP PMID:21982743
- Atf4 (activating transcription factor 4): involved in, IMP PMID:22980225
- Bmal1 (basic helix-loop-helix ARNT like 1): involved in, IMP PMID:25749863
- Cidea (cell death-inducing DNA fragmentation factor, alpha subunit-like effector A): involved in, IMP PMID:12910269
- Ddit3 (DNA-damage inducible transcript 3): involved in, IMP PMID:26370079
- Dock7 (dedicator of cytokinesis 7): involved in, IMP PMID:23553822
- Flcn (folliculin): involved in, IMP PMID:27151976
- Foxc2 (forkhead box C2): involved in, IEA; ISO; ISS PMID:11551504
- Hoxc10 (homeobox C10): involved in, IEA; ISO; ISS PMID:28186086
- Id1 (inhibitor of DNA binding 1, HLH protein): involved in, IMP PMID:28270523
- Il15 (interleukin 15): involved in, IMP PMID:27684068
- Il18r1 (interleukin 18 receptor 1): involved in, IMP PMID:26656097
- Ip6k1 (inositol hexaphosphate kinase 1): involved in, IMP PMID:27701146
- Lama4 (laminin, alpha 4): involved in, IMP PMID:28973559
- Lgr4 (leucine-rich repeat-containing G protein-coupled receptor 4): involved in, IMP PMID:24212090
- Lnpep (leucyl/cystinyl aminopeptidase): involved in, IMP PMID:25534853
- Map2k6 (mitogen-activated protein kinase kinase 6): involved in, IMP PMID:29021624
- Notch1 (notch 1): involved in, IMP PMID:25038826
- Nova1 (NOVA alternative splicing regulator 1): involved in, IGI with Nova2, Nova2 PMID:27635635
- Nova2 (NOVA alternative splicing regulator 2): involved in, IGI with Nova2, Nova1 PMID:27635635
- Npr3 (natriuretic peptide receptor 3): involved in, IMP PMID:22307324
- Nr1d1 (nuclear receptor subfamily 1, group D, member 1): involved in, IMP PMID:24162845
- Nr1h2 (nuclear receptor subfamily 1, group H, member 2): involved in, IGI with Nr1h3 PMID:21173252
- Nr1h3 (nuclear receptor subfamily 1, group H, member 3): involved in, IGI with Nr1h2 PMID:21173252
- Nrdc (nardilysin convertase): involved in, IMP PMID:24492630
- Pctp (phosphatidylcholine transfer protein): involved in, IMP PMID:19502644
- Pgam5 (phosphoglycerate mutase family member 5): involved in, IMP PMID:27077115
- Plcl1 (phospholipase C-like 1): involved in, IGI with Plcl2 PMID:26706316; IEA
- Plcl2 (phospholipase C-like 2): involved in, IGI with Plcl1 PMID:26706316; IEA
- Qki (quaking, KH domain containing RNA binding): involved in, IMP PMID:31868295
- Rb1 (RB transcriptional corepressor 1): involved in, IMP PMID:19417128
- Rbpj (recombination signal binding protein for immunoglobulin kappa J region): involved in, IMP PMID:25038826
- Rheb (Ras homolog enriched in brain): involved in, IMP PMID:28242620
- Stk11 (serine/threonine kinase 11): involved in, IMP PMID:27461402
- Tfe3 (transcription factor E3): involved in, IMP PMID:23885019
- Tle3 (transducin-like enhancer of split 3): involved in, IMP PMID:23473036
- Tlr4 (toll-like receptor 4): involved in, IMP PMID:26370079
- Wnt10b (WNT family member 10B): involved in, IMP PMID:15190075
- Zfp423 (zinc finger protein 423): involved in, IMP PMID:27238639
